GPNMB
Homo sapiens, Harmonizome dataset Pathway Commons Protein-Protein Interactions

glycoprotein (transmembrane) nmb. The protein encoded by this gene is a type I transmembrane glycoprotein which shows homology to the pMEL17 precursor, a melanocyte-specific protein. GPNMB shows expression in the lowly metastatic human melanoma cell lines and xenografts but does not show expression in the highly metastatic cell lines. GPNMB may be involved in growth delay and reduction of metastatic potential. Two transcript variants encoding different isoforms have been found for this gene. [provided by RefSeq, Jul 2008] (NCBI Entrez Gene Database, 10457)

Link: http://www.ncbi.nlm.nih.gov/gene/10457
Set type: interacting protein
Association: protein-protein associations from low-throughput or high-throughput protein-protein interaction data
Measurement: association by data aggregation

Genes (3):
- UBC (ubiquitin C)
- ITSN2 (intersectin 2)
- SMAD4 (SMAD family member 4)
